st2
Homo sapiens, Harmonizome dataset GeneRIF Biological Term Annotations

Set type: biological term
Association: gene-biological term associations from literature-supported statements describing functions of genes
Measurement: association by literature curation

Genes (20):
IL4, IL33R, SULT2A1, IL1RAP, IL13, BCR, ST2, IL33, KRT18, TGFB1, CD14, GATA2, SPI1, PLAU, SHH, IL6, BMP4, NGFR, NFKBIA, IL5
